Signature: Leukemia_Flotho07_44genes
Species: Homo sapiens
Database: GeneSigDB
Description: Table S1. Probe sets associated with relapse in childhood ALL
Tissue: Leukemia
Study organism: Human
Platform: affy_U133A
Source paper: PMID 17456722, TableS11

Genes (40):
- ASF1B (anti-silencing function 1B histone chaperone)
- ASPM (assembly factor for spindle microtubules)
- BUB3 (BUB3 mitotic checkpoint protein)
- CBX5 (chromobox 5)
- CCNB2 (cyclin B2)
- CDC42EP3 (CDC42 effector protein 3)
- CDK1 (cyclin dependent kinase 1)
- CENPA (centromere protein A)
- CKS1B (CDC28 protein kinase regulatory subunit 1B)
- COL6A3 (collagen type VI alpha 3 chain)
- DLGAP5 (DLG associated protein 5)
- ERCC6L (ERCC excision repair 6 like DNA helicase)
- EXO1 (exonuclease 1)
- FANCI (FA complementation group I)
- H2AZ1 (H2A.Z variant histone 1)
- HMGB2 (high mobility group box 2)
- ISLR (immunoglobulin superfamily containing leucine rich repeat)
- KIF2C (kinesin family member 2C)
- KLF7 (KLF transcription factor 7)
- LSM6 (LSM6 homolog, U6 small nuclear RNA and mRNA degradation associated)
- MAD2L1 (mitotic arrest deficient 2 like 1)
- MCM10 (minichromosome maintenance 10 replication initiation factor)
- MED13L (mediator complex subunit 13L)
- MKI67 (marker of proliferation Ki-67)
- NCAPH (non-SMC condensin I complex subunit H)
- NUSAP1 (nucleolar and spindle associated protein 1)
- OGT (O-linked N-acetylglucosamine (GlcNAc) transferase)
- PCLAF (PCNA clamp associated factor)
- PLK4 (polo like kinase 4)
- POLA2 (DNA polymerase alpha 2, accessory subunit)
- PPIH (peptidylprolyl isomerase H)
- RAD51 (RAD51 recombinase)
- RFC4 (replication factor C subunit 4)
- RHOC (ras homolog family member C)
- RNASEH2A (ribonuclease H2 subunit A)
- RUNX1 (RUNX family transcription factor 1)
- TBC1D9B (TBC1 domain family member 9B)
- TOP2A (DNA topoisomerase II alpha)
- TRIP13 (thyroid hormone receptor interactor 13)
- UBE2G1 (ubiquitin conjugating enzyme E2 G1)
